Organism: Mus musculus
Source: MSigDB 2026.2.Mm, Mammalian Phenotype Ontology

Members (6):
- Pax9 (paired box 9)
- Pax3 (paired box 3)
- Eya1 (EYA transcriptional coactivator and phosphatase 1)
- Hoxa3 (homeobox A3)
- Ripply3 (ripply transcriptional repressor 3)
- Tbx1 (T-box 1)

Gene list: MP_ABNORMAL_ULTIMOBRANCHIAL_BODY_MORPHOLOGY
any structural anomaly of the outpocketing of the caudal-most branchial pouch of the embryo (interpreted as a fifth pouch in human or as the ventral component of the fourth pouch in mouse) that fuses with the thyroid diverticulum, ultimately giving rise to calcitonin-producing parafollicular cells (aka C-cells) which function in calcium homeostasis; in most mammals, these parafollicular cells fully disperse with the endodermally derived follicular cells of the thyroid by birth
Exact source: MP:0003955
